Organism: Homo sapiens
Source: BloodGen3 blood transcription modules
Method: co-expression across 16 blood transcriptome conditions

Genes (82):
DCANP1, DISP1, DSC1, LOC652837, GIT1, C18orf54, ZNF280D, SERPINH1, EFNA1, BBS9, NMUR1, GPATCH4, PRIMPOL, WDR5B, ZNF416, LOC401431, MGC52282, RBM48, ZNF543, ZNF415, SELENOH, CORO1B, CYP2U1, TCEAL4, LINC00467,
CD3D, LOC648605, TMTC4, SPINK2, NANOS1, RTKN2, C17orf75, GNA11, SPAG16, TBCCD1, GSDME, ERCC2, HS.185764, HS.46839, HS.569104, ZNF681, URB2, LYPD2, MOK, TAF6, TCEAL1, SALL2, RGMB, PER3, PLCL1, FTSJ3, CRYBB2,
PABPC3, BEND5, PLPP1, KIF21A, TOX, AHI1, KAT7, PHLPP2, MTFP1, DOCK7, ZNF181, SLC12A2, MCRIP2, GPR55, PPIL3, DCHS1, SNRPD1, GCSAM, TNC, PTDSS2, FAM24B, SLC20A2, SLC29A2, PALS2, MIS18A,
NRCAM, RPL10L, NR3C2, MEAF6, EXTL2

Module: M16.18
Module aggregate: A5
